microRNA set: STK32A
Species: Homo sapiens
Database: miEAA, miRTarBase mature

microRNAs (22):
hsa-miR-1262, hsa-miR-4252, hsa-miR-4522, hsa-miR-4701-3p, hsa-miR-4793-3p, hsa-miR-4797-5p, hsa-miR-5001-3p, hsa-miR-508-5p, hsa-miR-542-3p, hsa-miR-5586-3p, hsa-miR-5694, hsa-miR-6512-3p, hsa-miR-661, hsa-miR-6720-5p, hsa-miR-6736-5p, hsa-miR-6742-3p, hsa-miR-6776-5p, hsa-miR-6849-3p, hsa-miR-759, hsa-miR-766-3p, hsa-miR-7703, hsa-miR-873-3p
